positive regulation of cell growth involved in cardiac muscle cell development
Homo sapiens, Gene Ontology annotations

Any process that increases the rate, frequency, or extent of the growth of a cardiac muscle cell, where growth contributes to the progression of the cell over time from its initial formation to its mature state.

Identifier: GO:0061051
Parent terms: is a positive regulation of cardiac muscle hypertrophy; is a positive regulation of cell growth; is a positive regulation of striated muscle cell differentiation; is a positive regulation of cardiac muscle tissue growth; is a regulation of cell growth involved in cardiac muscle cell development
Regulates: positively regulates cell growth involved in cardiac muscle cell development
Aspect: biological process
Evidence codes: IDA direct assay; IGI genetic interaction; ISS sequence or structural similarity

Genes annotated directly (7):
- AKAP6 (A-kinase anchoring protein 6): involved in, ISS
- EDN1 (endothelin 1): involved in, IDA (occurs in neonate stage) PMID:24117217; IGI with RNAcentral:URS000006FDD4_9606, RNAcentral:URS000013D17D_9606 (occurs in neonate stage) PMID:24117217
- IGF1 (insulin like growth factor 1): involved in, IDA (occurs in neonate stage) PMID:24117217; IGI with RNAcentral:URS000006FDD4_9606, RNAcentral:URS000013D17D_9606 (occurs in neonate stage) PMID:24117217
- MIR199A1 (microRNA 199a-1): involved in, ISS
- MIR19A (microRNA 19a): acts upstream of, IGI with IGF1 (occurs in neonate stage) PMID:24117217
- MIR19B1 (microRNA 19b-1): acts upstream of, IGI with IGF1 (occurs in neonate stage) PMID:24117217; ISS (occurs in neonate stage)
- MIR208A (microRNA 208a): involved in, ISS; ISS (part of thyroid hormone receptor signaling pathway)
